Disease: Viral Bronchiolitis
Species: Rattus norvegicus
Database: Rat Genome Database disease ontology annotations
Description: This is an acute inflammatory disease of the lower RESPIRATORY TRACT, caused by paramyxoviruses (most commonly RESPIRATORY SYNCYTIAL VIRUS and METAPNEUMOVIRUS) and also by PARAINFLUENZA VIRUS TYPE 3 or rhinovirus. Viral bronchiolitis occurs primarily in infants and young children.
Identifier: DOID:9006928
Synonyms: Viral Bronchiolitides
Parent terms: is a bronchiolitis; is a viral infectious disease
Child terms with annotated genes: Respiratory syncytial virus bronchiolitis (1)
Evidence codes: IEP expression pattern; ISO sequence orthology

Genes annotated directly (44):
- Cx3cr1 (C-X3-C motif chemokine receptor 1): ISO PMID:16645504; ISO PMID:18257903
- Nfkb1 (nuclear factor kappa B subunit 1): severity, ISO PMID:26541527
- Tlr5 (toll-like receptor 5): susceptibility, ISO PMID:19258923
- Ifnl1 (interferon, lambda 1): exacerbates, ISO PMID:24389019
- Nfkbia (NFKB inhibitor alpha): susceptibility, ISO PMID:23487427
- Vdr (vitamin D receptor): susceptibility, ISO PMID:17703412; ISO PMID:18266602
- Cxcr3 (C-X-C motif chemokine receptor 3): ISO PMID:20561238
- Jak3 (Janus kinase 3): severity, ISO PMID:26541527
- Bcl2 (BCL2, apoptosis regulator): severity, ISO PMID:26541527
- Postn (periostin): ISO PMID:28471975
- Csf2 (colony stimulating factor 2): ISO PMID:20088864
- Ormdl3 (ORMDL sphingolipid biosynthesis regulator 3): severity, ISO PMID:37877592
- Il17a (interleukin 17A): susceptibility, ISO PMID:17703412
- Tslp (thymic stromal lymphopoietin): severity, ISO PMID:28471975
- Pdcd1 (programmed cell death 1): ISO PMID:22797302
- Mpo (myeloperoxidase): ISO PMID:7841728
- Muc1 (mucin 1, cell surface associated): severity, ISO PMID:19856476
- Il4r (interleukin 4 receptor): ISO PMID:12508140; ISO PMID:20404812 | susceptibility, ISO PMID:17703412
- Il6 (interleukin 6): ISO PMID:14738241
- Gapdh (glyceraldehyde-3-phosphate dehydrogenase): severity, ISO PMID:26541527
- Ccl5 (C-C motif chemokine ligand 5): ISO PMID:19005677 | susceptibility, ISO PMID:19099677
- Il1rl1 (interleukin 1 receptor-like 1): ISO PMID:22574108
- Flt3 (Fms related receptor tyrosine kinase 3): severity, ISO PMID:26541527
- Tnf (tumor necrosis factor): ISO PMID:20088864 | susceptibility, ISO PMID:17703412; ISO PMID:19849941
- Bcl2l1 (Bcl2-like 1): severity, ISO PMID:26541527
- C3 (complement C3): ISO PMID:12235218 | resistance, ISO PMID:19258923
- Cat (catalase): ISO PMID:21471094
- Ptgdr2 (prostaglandin D2 receptor 2): ameliorates, ISO PMID:29743346
- Casp1 (caspase 1): ISO PMID:15196254
- Klrk1 (killer cell lectin like receptor K1): susceptibility, ISO PMID:29967528
- Il1rn (interleukin 1 receptor antagonist): susceptibility, ISO PMID:19258923
- Adam33 (ADAM metallopeptidase domain 33): susceptibility, ISO PMID:19258923
- Il15 (interleukin 15): severity, ISO PMID:26541527
- Il33 (interleukin 33): ISO PMID:28471975
- Ptger2 (prostaglandin E receptor 2): ISO PMID:30562046
- Stat5a (signal transducer and activator of transcription 5A): severity, ISO PMID:26541527
- Tlr4 (toll-like receptor 4): ISO PMID:14738455; ISO PMID:19497921
- Il9 (interleukin 9): ISO PMID:15051283
- Cd274 (CD274 molecule): ISO PMID:22797302 | treatment, ISO PMID:22797302
- Tnfrsf10b (TNF receptor superfamily member 10b): severity, ISO PMID:26541527
- Cd14 (CD14 molecule): ISO PMID:17471431
- Nos2 (nitric oxide synthase 2): ISO PMID:29253610 | susceptibility, ISO PMID:17703412
- Cxcl10 (C-X-C motif chemokine ligand 10): IEP PMID:12909590; ISO PMID:20561238
- Fas (Fas cell surface death receptor): severity, ISO PMID:26541527

Shown not to apply (1):
- Il1rl1 : no association, ISO PMID:22574108

Further genes annotated to more specific terms (1):
- Gc (vitamin D binding protein)
